Organism: Homo sapiens
Source: miEAA, miRPathDB GO Cellular component mature

microRNAs (1):
- hsa-miR-744-5p

microRNA set: proton-transporting ATP synthase complex coupling factor F(o)
